mammary gland branching involved in thelarche (GO:0060744)
Mus musculus, miEAA, GO Annotations indirect mature

microRNAs (7):
- mmu-miR-1192
- mmu-miR-130b-3p
- mmu-miR-146a-5p
- mmu-miR-181b-5p
- mmu-miR-26a-5p
- mmu-miR-29b-2-5p
- mmu-miR-495-3p
